# PD227695

Organism: Homo sapiens
Source: Probes & Drugs

Targets (4):
- RAB9A (RAB9A, member RAS oncogene family): biochemical pActivity 5.55
- MAPT (microtubule associated protein tau): biochemical pActivity 5.5
- NPC1 (NPC intracellular cholesterol transporter 1): biochemical pActivity 5.55
- RORC (RAR related orphan receptor C): biochemical pActivity 5.85
